GO term: response to osmotic stress
Species: Drosophila melanogaster
Database: Gene Ontology annotations
Description: Any process that results in a change in state or activity of a cell or an organism (in terms of movement, secretion, enzyme production, gene expression, etc.) as a result of a stimulus indicating an increase or decrease in the concentration of solutes outside the organism or cell.
Identifier: GO:0006970
Synonyms: osmotic response; osmotic stress response
Parent terms: is a response to stress; is a response to abiotic stimulus
Child terms with annotated genes: hyperosmotic response (3); response to salt stress (10); cellular response to osmotic stress (4)
Aspect: biological process
Evidence codes: IDA direct assay; IEA electronic annotation; IMP mutant phenotype

Genes annotated directly (4):
- ITP (Ion transport peptide): involved in, IMP PMID:30138334
- p38a (p38a MAP kinase): involved in, IMP PMID:21737674; IDA PMID:9417090; IEA
- p38b (p38b MAP kinase): involved in, IEA
- Ric (Ras-related protein interacting with calmodulin): involved in, IMP PMID:21737674

Further genes annotated to more specific terms (11):
Atf-2, Dh44-R2, fray, Gyc76C, MAPk-Ak2, Mekk1, Mnn1, NFAT, ppk11, ppk19, Wnk
